Gene set: BL1118 (SMC5)
Species: Homo sapiens
Database: Harmonizome dataset NURSA Protein Complexes
Set type: protein complex
Association: protein-protein complex associations by identification of protein in complex recovered using IP-MS
Measurement: protein complex by immuno-precipitation followed by mass spectrometry

Genes (130):
ACTG1, ACTG2, C17orf75, CCAR2, CCDC18, CCT2, CCT5, CKAP5, COPG1, CPT1B, CUL2, CUX1, DDX17, DDX21, DDX39A, DDX3Y, DDX46, DIAPH1, DOCK8, DOCK9, DSP, EEF1A1, EEF1A2, EFTUD2, EHD4,
EIF2AK2, EIF4A2, EIF4G1, ESRP2, FAM91A1, FHL3, FLNA, GATAD2B, GCN1, GSE1, GTF3C5, HDAC1, HDAC2, HLTF, HMG20A, HMG20B, HNRNPA0, HNRNPH1, HNRNPM, HNRNPU, HSP90AA1, HSP90AB1, HSPA1B, HSPA1L, HSPA2,
HSPA5, HSPA6, HSPA8, HSPB1, HSPD1, IGFBP3, KDM1A, KIF21A, KIF21B, KIF23, KIF2A, KIF2C, KIF4A, KIFC1, KPNB1, LMNA, MAD1L1, MATR3, MKI67, MOB1A, MSH6, NPM1, NSMCE1, NSMCE2, NSMCE3,
NSMCE4A, NUMA1, PARP1, PCBP1, PCBP2, PCBP3, PFKP, PHF21A, PRDX1, PRPF40A, PRPF8, PTBP1, RACGAP1, RANGAP1, RAVER1, RBM15, RBM25, RBM28, RCOR1, RCOR2, RCOR3, RFC1, RFC3, RFC4, RICTOR,
RIF1, RPL7, RPLP0, RUVBL1, RUVBL2, SF3B1, SFPQ, SHTN1, SLTM, SMARCA4, SMC4, SMC5, SMC6, TESPA1, TOP1, TOP2A, TOP2B, TP53BP1, TRIM28, TRIM29, TUBA1C, TUBA3E, TUBA4A, TUBB, TUBB2A,
TUBB4B, TUBB6, U2AF1, VIM, WRNIP1
